Phenotype: increased triiodothyronine level
Species: Mus musculus
Database: Mouse Genome Informatics, Mammalian Phenotype annotations of single-gene genotypes
Description: greater amount of a thyroid hormone that regulates growth and development, controls some metabolic processes and body temperature, and negatively regulates secretion of thyrotropin by the pituitary gland
Identifier: MP:0005474
Synonyms: increased T3 level
Parent terms: is a abnormal triiodothyronine level
Child terms with annotated genes: increased circulating triiodothyronine level (11)

Genes whose perturbation gives this phenotype (7):
- Dio3 (deiodinase, iodothyronine type III): Dio3<tm1Stg>/Dio3<tm1Stg> PMID:16410833
- Ncoa1 (nuclear receptor coactivator 1): Ncoa1<tm1Bwo>/Ncoa1<tm1Bwo> PMID:10202153
- Thra (thyroid hormone receptor alpha): Thra<tm1Syc>/Thra<+> PMID:24914936; Thra<em1Ffla>/Thra<+> PMID:29205102; Thra<em2Ffla>/Thra<+> PMID:29205102
- Thrb (thyroid hormone receptor beta): Thrb<tm1Few>/Thrb<tm1Few> PMID:10430610; Thrb<tm2Few>/Thrb<tm2Few> PMID:11274423; Thrb<tm2Few>/Thrb<+> PMID:11274423
- Ccdc6 (coiled-coil domain containing 6): Ccdc6<tm1Afus>/Ccdc6<tm1Afus> PMID:25970781
- Dio1 (deiodinase, iodothyronine, type I): Dio1<tm1Vag>/Dio1<tm1Vag> PMID:16223863
- Slc16a2 (solute carrier family 16 (monocarboxylic acid transporters), member 2): Slc16a2<tm1.1Sref>/Y PMID:16709608; Slc16a2<tm1.1Sref>/Slc16a2<tm1.1Sref> PMID:16709608

Further genes annotated to more specific terms (6):
Cpe, Agrp, Gpd2, Gt(ROSA)26Sor, Vipr2, Ucp1
